# hsa-miR-3671

Organism: Homo sapiens
Source: Harmonizome dataset TargetScan Predicted Conserved microRNA Targets
Set type: microRNA
Association: target gene-microRNA associations predicted using conserved miRNA seed sequences
Measurement: association by computational motif search

Genes (1006):
SPRYD4, SPATA13, TSPAN12, IGIP, PSMD14, CHCHD7, DOCK5, TMEM59, JMY, RNF149, ZNF648, SLIT2, MMRN1, ZNF485, SPAG6, MSI1, LRCH2, SUZ12, THAP6, PPP3R1, ZSWIM2, MSX1, CXCL14, EOGT, SPRY2,
PTPDC1, TDG, ITGB8, AEBP2, TMEFF2, PDXDC1, MKRN3, DDHD1, GCOM1, SYPL2, PRKACA, TM9SF1, ONECUT1, FAM114A2, IFNG, TTC33, DKK2, ZFC3H1, TENM1, CCDC71L, CLCN6, STOML2, MDM4, TRMO, FBLN5,
GABRA2, BCL7B, CNTNAP3B, NAB1, NUAK1, ZCCHC2, POLR2M, MIB1, POGLUT1, C2orf68, ABCB10, DIP2B, AK7, SLC18A2, RAB6B, PABIR2, PRR32, CHKA, VWDE, VCF1, GMPR2, TSFM, ACTR3, SENP6, TNFAIP3,
CYP2U1, LMO7, ELAVL2, AFDN, ESM1, MEDAG, CFTR, CCDC121, CEP135, ABHD13, PAPOLG, CWC22, CASZ1, MOSPD1, ZIC2, SELENOT, TSPAN13, MYLK3, TCERG1, AGAP1, TRAK1, MAMLD1, SERINC1, SMAD2, HHAT,
PRP4K, TMEM45A, TMEM158, IRX2, PRDM12, KIF27, NECAP1, TNFAIP8, C14orf39, ZNF451, COA1, TMF1, LHFPL6, C1orf56, SOX2, GJA1, FAM124A, PCBP1, SORL1, TOE1, IQGAP2, ABCC10, SLC2A2, ZNF112, ODC1,
CFAP418, RIF1, IGF1, RFX5, HMBOX1, DCAF10, TET2, TTC9, CDK13, HMGN3, G6PC1, MID2, CACNA1B, RAB12, TIPARP, ARL5A, CCR6, KCNG3, GPR88, GTF2B, KCNQ3, ITGA7, UNKL, COX5A, SYNPO2,
KCNT2, DHX15, EVA1A, AQP9, WASHC4, TRIM23, DUS4L, TANK, PDE5A, ANKRD44, CPSF6, YWHAZ, MAP7D3, MPEG1, NDUFS1, EIF4A2, CRLF3, CNTFR, ZMYM2, DLGAP1, ZFP42, HOXA7, HOOK2, FZD6, BRI3,
GPNMB, CDK5R1, UBASH3B, NEMF, SMCR8, WASF1, EDEM3, ZBTB41, NIPSNAP3A, MAPKAP1, UBLCP1, BDP1, MTMR12, SANBR, ARX, HES1, RAPGEF6, ZFHX4, TRIM9, NADK2, LRP2BP, WBP2, DNA2, DDX5, BNIP3L,
CASK, KIF14, EEF1AKMT2, PRSS23, MCC, SCN5A, IMPA1, KDM3B, OAT, CLDN22, GTF2I, SEMA4C, RALBP1, DYNC1I1, CTSE, SLC17A8, HOXD8, DKC1, CDIN1, CAST, KCNK10, PFKFB2, NIP7, LMO3, GSKIP,
JAG2, DTL, MBD4, TRPA1, RUBCNL, MGAT4A, OTP, SMU1, IPMK, FCHSD2, MAB21L1, ANKRD49, SPAG9, CCDC141, BLOC1S4, ZNF503, RBBP6, HLCS, GSPT2, CDC42BPA, TMEM165, UNC5D, HAND2, LIMCH1, CHM,
NRK, ZMIZ1, DMD, SPATS2L, RP2, MCMBP, SP8, DENND4C, ADGB, SLC25A3, ENPP1, ZNF777, SAMD12, TRIP12, GPHN, MAGI1, COMMD8, WDR17, AFF4, RABGEF1, RHBDL3, TTC17, CDKN2AIP, RABGGTB, GABRB3,
ACKR3, FLT1, INTS6, FAXC, ZNF664, TENT5A, AKAP12, ZC3H11A, GOLGA3, GJA3, CXCL12, STXBP4, TLCD4, DMRTB1, LTN1, RBM25, KIAA1210, KLF6, DLL1, NAALADL2, SMAD5, UBFD1, CNST, LATS2, CA3,
ARHGAP32, PKMYT1, FAABTP, CAPRIN1, SEMA3D, TRMT9B, APLP2, HOXA11, ADGRL3, SMIM14, CHERP, SPIRE1, C2orf15, FOXP2, LRRFIP1, IQSEC2, NPL, ATP5MG, TBX22, MRFAP1, ERRFI1, INSIG2, MCFD2, INSM1, SRSF10,
MBTD1, HOXD3, EREG, BAG5, PPP2R3A, PTGER4, PARM1, EIF5A, CACNA1D, JAG1, GAPVD1, PABPC4, TRPC1, PRRC2B, CRYZL1, ERF, CERK, TFAP2A, STK32B, SUCO, RFX6, DCUN1D3, SCCPDH, TEX101, NXPE3,
SYNPR, CHUK, LPIN2, FBXO11, TRAPPC2, CYP24A1, SLAIN2, NOX4, KCNMA1, YAF2, ARL14EP, PRKRA, OXNAD1, NRG3, ARHGEF12, TPD52, MBNL3, KIAA0232, MTMR9, PTK2B, AP1AR, MAP1B, AZIN1, RAD51AP1, FAM120A,
LDLRAD4, ZNF532, TFDP2, PGM2L1, CAND1, WWC3, UVRAG, COX18, LCOR, PLSCR4, SOX10, LRRTM4, SARAF, ST3GAL5, PRPF38B, COMMD6, MXRA7, CEMIP, GLG1, ZBTB8A, AMOTL1, ZNF217, RBM33, STK35, HIPK3,
REPS2, SIK3, ROBO1, SLC26A7, CISD2, PLPPR4, SF3B6, SEC62, TGIF2, PTPN12, SAMD8, APC, FAF2, EIF4G2, SNTB1, TBX3, ATP7A, NT5C1B, ACSBG1, PABPC4L, UBQLN2, MAN1A1, CTNNBIP1, ETS2, LRIG1,
UCHL5, SUSD6, TNFSF11, LEPR, DACH1, PRICKLE2, SLC6A6, ARAP3, FYB1, ARHGAP17, FASTKD2, DUSP4, HOXA3, LRATD1, TSHZ3, CDC73, TCF7L2, MAK, GPR61, DCAF12L1, LARP1B, TUSC1, MARCHF3, SRP19, ESR1,
PACSIN2, PDIK1L, SATB2, CHRNA5, MGAT2, DAZAP2, SDK2, MARCHF7, MEGF9, PTPRF, PRRG4, COG5, MTF2, UBN2, WDR5, QSOX2, CTNND2, REEP3, CCNY, MB21D2, UBE2B, HIPK1, LCORL, NXPH1, COQ10B,
KLF15, VCPIP1, KIF5C, PRRC2C, CD28, ERO1A, USP15, RNF125, CSRNP2, HOOK3, BICRA, SLC24A2, RPRD1A, SLC10A7, SAXO6, TCF7L1, ENPP2, CBFB, PGRMC2, PHTF2, POP1, SMC5, ZMYM1, TRPC5, EPHA4,
PREX1, PURA, SLC25A24, SMCO4, RYBP, SOCS7, DNAL1, PCNT, IGSF8, RAB5B, IGFBP5, UBE4A, SLC24A4, AP4E1, C17orf75, CILK1, DOCK3, ATXN1, ATP11A, MEX3B, CSN2, DPY19L1, CSNK1G1, RPA4, FGF7,
SRSF2, TRIM67, MIGA1, SHROOM3, VTI1A, CHFR, EPN2, BLOC1S5, B3GNT9, SLC35B4, RNF44, PCLAF, E2F3, GSPT1, ARHGAP5, ASB7, CADM2, BEND4, EGLN1, PAX2, TRPS1, NRIP1, TMPO, REEP1, CDC14B,
SGTB, CSNK1E, TP53RK, MORF4L2, KLHL12, WNK3, SMIM13, LRRC19, ACO1, COL11A1, TULP4, NEDD4L, SLC38A4, EIF5B, PAX6, ELF2, BCL10, KRT1, OSER1, ARID5B, RNF4, LMLN, SPSB4, SERP1, MED13L,
PDCD6IP, SETBP1, PABIR1, RBM20, TM7SF3, DNAJB7, SLC25A25, ETV1, SLC60A2, NECAB1, ELOVL7, LDB3, ALKAL1, SNX13, ATP13A3, EFNB3, FAT3, PCDH19, MAPK1, CHRAC1, BCL2L1, GNB5, ISLR2, NRXN3, USP54,
CELF1, TP73, MCF2L, CCNT2, PRR18, F5, FLRT2, SP4, IFT80, GABPA, DENND5B, CSMD2, TBL1XR1, RNF144A, XKR4, BCLAF3, ARHGAP20, KPNA6, ICA1L, PEG3, ERCC6L2, SCD, STXBP5L, PDIA6, SMARCAD1,
RNF13, LRP4, PRKAA1, COL4A3, ZNF770, FOXF1, IST1, LIN7C, PLRG1, TXNDC12, SSH2, UGGT1, KLF12, MIER2, NR1D2, TMED7, WDR44, RELCH, DHX36, PPIL6, SLC1A3, GRSF1, VAMP4, RWDD4, BAZ2A,
NLK, GIPC2, CD2AP, PCM1, GGPS1, FUT9, IRF2BPL, ZNF568, ERBB4, ST6GALNAC5, MEIS1, TTC14, SERINC3, GOLM2, GPRASP1, BSN, EDEM1, IRAK3, C1orf52, SRF, MTCL2, MICOS10, MAPRE2, ZCCHC8, SOX4,
SZRD1, FDFT1, LYSMD3, ANKRD13C, CDKAL1, U2SURP, AMN1, SRGN, NAA50, NEGR1, NAP1L5, METTL15, ICOS, RNMT, HNRNPD, CDC27, C4orf46, ELAVL4, FMR1, ONECUT2, GLIS3, INHBB, KCNAB1, PPFIBP1, SAR1B,
NR2F2, TLK2, NEO1, THSD7A, PRELID3B, GPX8, PHACTR2, SORBS1, ARL13B, TEAD1, HOXB3, TMEM97, FAM133A, FKBP14, LRRC4, FAM135B, KIAA1217, GTPBP10, BMP8B, TMT1A, UBL3, BDNF, MTDH, SLC6A4, TLE3,
PRKCA, POU2F3, MACROD2, KRIT1, ZC3H6, CSNK1G3, MBOAT2, MAP3K3, UBE2Q1, MAPRE3, PTPRJ, GPM6A, HOOK1, CIROZ, SMIM43, CREB1, TMEM245, PPARGC1A, PLPPR5, C3orf80, LDLRAD3, TMEM33, PYGO2, ATP2C1, EIF5A2,
SETD7, NUDT11, CAAP1, PIGK, INO80D, FAM133B, PIP5K1A, UNC5C, SLC38A1, HELZ, EIF2S1, PCGF3, AGPS, SRSF12, ENTPD7, MAPKBP1, ACVR2A, ACVR2B, FGF12, CORO1C, BCL11A, ZNF423, BRWD3, SYN2, ARHGAP26,
PKD2, DPYSL2, RAB14, AKNA, POU4F1, SH2D1A, USF3, ENC1, ADAT2, ADAMTS5, KLHL15, CAMTA1, SV2B, DENND4A, LIN54, KLHL28, SENP1, SNTB2, GRIA2, TMEM170B, TSPAN2, FOXN3, TCEANC2, CCDC50, ZNF292,
BPTF, GRPEL2, PRPF40A, NIBAN1, CCDC85C, COLGALT2, TXLNB, RBFOX1, UBE2L3, CCDC6, JCAD, INPP5B, BICRAL, MYOZ2, NETO1, POU2F1, KLHL42, MACC1, ATXN7L3, ZRANB1, ANKRD13A, VGLL4, AFF3, SMAD9, EXOC8,
CEP85L, SLC6A17, TBC1D12, SNPH, VPS13C, NCOR1, CLTC, WIPF1, FGF5, PKNOX1, MEGF10, DNAJC21, TMEM242, CLHC1, MAP3K1, PALS1, MIER1, MAP3K20, NAA25, SPTBN1, RORA, SPIN1, NAMPT, ZBTB10, SLC1A2,
RIC1, ANP32E, ZFYVE16, NOTCH2NLA, ARID2, ZEB2, PAN3, ZCCHC24, ZNF655, NLGN4X, PPM1A, ZNF449, ENTPD1, KLHL8, MTX3, YOD1, PDE12, SEMA3A, EMP2, CYBB, TRIM25, ZFX, SFMBT2, NMT2, ULK2,
TMEM181, TRAF6, NUDT4, ATXN7, PCYOX1, SPART, ZKSCAN1, BMP8A, ZMAT3, SERTAD2, ITPR2, MXD1, ERP44, COL26A1, DICER1, ANKRD28, GPR12, EXOC5, MPP7, COPS2, TSHZ2, MAF, MGA, ZC3H12B, AHR,
PPP1R3B, AGFG2, MRO, RBMS3, ELAPOR2, C3orf70, TARDBP, MAP3K2, PRTG, KCNA1, AFG2A, MCTS1, VANGL1, CDC50B, SSPN, STRN, KSR2, ACVR1C, TNRC6B, BCAP29, DTX4, SEL1L, MCTP2, PAFAH1B2, CREB5,
AAK1, ITCH, BLOC1S6, TWSG1, HTR2C, TM9SF3, KPNA3, SCAI, C1GALT1, FZD3, PPP1R9A, CLOCK, LRP8, CTDSPL, CNOT6, RIMS2, HSPA13, SP1, TASOR, FBXW2, KIAA0408, SLC30A7, OSTM1, GDAP2, TADA2B,
LMBR1, PI15, TENT4B, CREBZF, ALG10B, ARB2A, SPRED1, ABHD5, IL6ST, SLF2, RAB3B, PTPN14, BCL2, THRB, SLC31A1, ALDH1L2, SNX27, ATP2B4, SHROOM4, PDE4D, FOXN2, BCL2L15, AK3, ST8SIA2, GFPT1,
RNF41, QKI, ZNF322, SH3PXD2A, CHST3, XPO4, MYEF2, GPR26, AKAP13, BCL11B, GLDN, LRP6, PURB, GRIK3, STRBP, RRP15, RAP2B, LRRC58, RBM14, THUMPD1, PHIP, SUDS3, SHANK2, ATRX, ATXN7L3B,
SLC39A10, SLC26A2, STAM2, APOOL, SOX6, PTPRB

Link: http://www.targetscan.org/cgi-bin/targetscan/vert_70/targetscan.cgi?mirg=hsa-miR-3671
